FAM120A
Homo sapiens, miEAA, NPInter mature

microRNAs (225):
hsa-miR-1-3p, hsa-miR-103a-2-5p, hsa-miR-103b, hsa-miR-105-3p, hsa-miR-106a-3p, hsa-miR-107, hsa-miR-10b-3p, hsa-miR-1179, hsa-miR-1185-5p, hsa-miR-1205, hsa-miR-1224-3p, hsa-miR-1236-3p, hsa-miR-1237-3p, hsa-miR-1244, hsa-miR-1248, hsa-miR-1256, hsa-miR-126-3p, hsa-miR-1272, hsa-miR-1279, hsa-miR-1285-3p, hsa-miR-129-2-3p, hsa-miR-1290, hsa-miR-1297, hsa-miR-1302, hsa-miR-1303,
hsa-miR-130a-3p, hsa-miR-130b-3p, hsa-miR-1322, hsa-miR-1323, hsa-miR-137-3p, hsa-miR-142-3p, hsa-miR-1468-5p, hsa-miR-148a-3p, hsa-miR-148b-3p, hsa-miR-149-3p, hsa-miR-152-3p, hsa-miR-153-3p, hsa-miR-154-3p, hsa-miR-15b-3p, hsa-miR-17-3p, hsa-miR-181a-3p, hsa-miR-181b-5p, hsa-miR-181c-3p, hsa-miR-181d-5p, hsa-miR-1827, hsa-miR-185-3p, hsa-miR-186-3p, hsa-miR-18a-3p, hsa-miR-191-3p, hsa-miR-1915-3p,
hsa-miR-192-3p, hsa-miR-193b-3p, hsa-miR-196b-3p, hsa-miR-197-3p, hsa-miR-198, hsa-miR-19a-3p, hsa-miR-19b-1-5p, hsa-miR-19b-2-5p, hsa-miR-200a-3p, hsa-miR-200b-3p, hsa-miR-200c-3p, hsa-miR-203a-3p, hsa-miR-204-5p, hsa-miR-205-3p, hsa-miR-2052, hsa-miR-2053, hsa-miR-206, hsa-miR-20a-3p, hsa-miR-20b-3p, hsa-miR-211-5p, hsa-miR-2115-3p, hsa-miR-2117, hsa-miR-214-3p, hsa-miR-219a-2-3p, hsa-miR-22-3p,
hsa-miR-221-3p, hsa-miR-222-3p, hsa-miR-224-3p, hsa-miR-2276-3p, hsa-miR-2278, hsa-miR-2355-5p, hsa-miR-24-2-5p, hsa-miR-25-3p, hsa-miR-26a-2-3p, hsa-miR-26b-3p, hsa-miR-2909, hsa-miR-298, hsa-miR-299-3p, hsa-miR-29a-3p, hsa-miR-301a-3p, hsa-miR-301b-3p, hsa-miR-302b-3p, hsa-miR-302c-3p, hsa-miR-302d-3p, hsa-miR-30b-3p, hsa-miR-30d-3p, hsa-miR-30e-3p, hsa-miR-31-3p, hsa-miR-3117-3p, hsa-miR-3137,
hsa-miR-3143, hsa-miR-3145-3p, hsa-miR-3150a-3p, hsa-miR-3151-5p, hsa-miR-3155a, hsa-miR-3156-5p, hsa-miR-3157-5p, hsa-miR-3159, hsa-miR-3163, hsa-miR-3167, hsa-miR-3169, hsa-miR-3174, hsa-miR-3180-3p, hsa-miR-3185, hsa-miR-3190-5p, hsa-miR-32-3p, hsa-miR-329-3p, hsa-miR-338-3p, hsa-miR-33a-3p, hsa-miR-33b-3p, hsa-miR-340-3p, hsa-miR-34a-3p, hsa-miR-34b-3p, hsa-miR-34c-3p, hsa-miR-362-3p,
hsa-miR-363-3p, hsa-miR-367-3p, hsa-miR-369-3p, hsa-miR-374b-3p, hsa-miR-382-3p, hsa-miR-409-3p, hsa-miR-412-3p, hsa-miR-421, hsa-miR-423-3p, hsa-miR-4260, hsa-miR-4262, hsa-miR-4264, hsa-miR-4272, hsa-miR-4277, hsa-miR-4279, hsa-miR-4280, hsa-miR-4282, hsa-miR-4287, hsa-miR-4289, hsa-miR-4295, hsa-miR-4297, hsa-miR-4307, hsa-miR-431-3p, hsa-miR-4310, hsa-miR-4327,
hsa-miR-433-3p, hsa-miR-448, hsa-miR-449a, hsa-miR-449b-3p, hsa-miR-449c-3p, hsa-miR-450b-3p, hsa-miR-452-3p, hsa-miR-454-3p, hsa-miR-466, hsa-miR-484, hsa-miR-485-3p, hsa-miR-488-3p, hsa-miR-489-3p, hsa-miR-493-3p, hsa-miR-494-3p, hsa-miR-496, hsa-miR-500a-3p, hsa-miR-501-3p, hsa-miR-502-3p, hsa-miR-506-3p, hsa-miR-507, hsa-miR-508-3p, hsa-miR-509-3-5p, hsa-miR-509-3p, hsa-miR-513c-5p,
hsa-miR-514b-3p, hsa-miR-515-3p, hsa-miR-516a-3p, hsa-miR-516b-3p, hsa-miR-518a-3p, hsa-miR-518e-3p, hsa-miR-519a-3p, hsa-miR-519b-3p, hsa-miR-519c-3p, hsa-miR-519d-3p, hsa-miR-519e-3p, hsa-miR-520a-3p, hsa-miR-520g-3p, hsa-miR-520h, hsa-miR-522-3p, hsa-miR-525-3p, hsa-miR-527, hsa-miR-541-3p, hsa-miR-548c-3p, hsa-miR-548o-3p, hsa-miR-550a-3p, hsa-miR-556-3p, hsa-miR-557, hsa-miR-571, hsa-miR-586,
hsa-miR-591, hsa-miR-603, hsa-miR-606, hsa-miR-612, hsa-miR-613, hsa-miR-615-3p, hsa-miR-623, hsa-miR-626, hsa-miR-641, hsa-miR-646, hsa-miR-659-3p, hsa-miR-664a-3p, hsa-miR-7-2-3p, hsa-miR-759, hsa-miR-762, hsa-miR-766-3p, hsa-miR-876-3p, hsa-miR-877-3p, hsa-miR-889-3p, hsa-miR-92a-1-5p, hsa-miR-92b-3p, hsa-miR-93-3p, hsa-miR-939-5p, hsa-miR-942-5p, hsa-miR-944
